PMC3026729__F7
Homo sapiens, Harmonizome dataset PFOCR Pathway Figure Associations 2023

Defective Tbx2-dependent patterning of the atrioventricular canal myocardium causes accessory pathway formation in mice (Pathway Figure Optical Character Recognition, )

Study: PMC3026729
Link: https://pfocr.wikipathways.org/figures/PMC3026729__F7.html
Set type: pathway

Genes (7):
BMP2, CACNA1G, GATA4, HCN4, SCN5A, TBX2, TBX5
